mir96
Homo sapiens, Harmonizome dataset GeneRIF Biological Term Annotations

microRNA 96. microRNAs (miRNAs) are short (20-24 nt) non-coding RNAs that are involved in post-transcriptional regulation of gene expression in multicellular organisms by affecting both the stability and translation of mRNAs. miRNAs are transcribed by RNA polymerase II as part of capped and polyadenylated primary transcripts (pri-miRNAs) that can be either protein-coding or non-coding. The primary transcript is cleaved by the Drosha ribonuclease III enzyme to produce an approximately 70-nt stem-loop precursor miRNA (pre-miRNA), which is further cleaved by the cytoplasmic Dicer ribonuclease to generate the mature miRNA and antisense miRNA star (miRNA*) products. The mature miRNA is incorporated into a RNA-induced silencing complex (RISC), which recognizes target mRNAs through imperfect base pairing with the miRNA and most commonly results in translational inhibition or destabilization of the target mRNA. The RefSeq represents the predicted microRNA stem-loop. [provided by RefSeq, Sep 2009] (NCBI Entrez Gene Database, 407053)

Set type: biological term
Association: gene-biological term associations from literature-supported statements describing functions of genes
Measurement: association by literature curation

Genes (16):
- MIR185 (microRNA 185)
- MIR27A (microRNA 27a)
- FOXO3 (forkhead box O3)
- REV1 (REV1 DNA directed polymerase)
- MIR183 (microRNA 183)
- MIR96 (microRNA 96)
- MIR145 (microRNA 145)
- MIR182 (microRNA 182)
- MIR223 (microRNA 223)
- MECOM (MDS1 and EVI1 complex locus)
- MIR221 (microRNA 221)
- MIR17 (microRNA 17)
- FOXO1 (forkhead box O1)
- KRAS (KRas proto-oncogene, GTPase)
- RECK (reversion inducing cysteine rich protein with kazal motifs)
- IRS1 (insulin receptor substrate 1)
